# TG(16:0/22:5(4Z,7Z,10Z,13Z,16Z)/22:6(4Z,7Z,10Z,13Z,16Z,19Z))

Organism: Homo sapiens
Source: Harmonizome dataset HMDB Metabolites of Enzymes
Set type: metabolite
Association: protein-metabolite associations by manual literature curation
Measurement: association by literature curation

Genes (34):
CPT2, PLB1, LIPA, P4HB, APOA5, MOGAT3, APOB, MTTP, DGAT2, PNLIPRP2, PNPLA4, DGAT1, LPL, MOGAT1, PNLIPRP1, LIPG, PNLIP, LIPF, MOGAT2, SLC27A1, CEL, CES1, APOA4, PNPLA3, CETP,
APOE, MGLL, CD36, CPT1B, LIPE, CPT1A, LIPC, APOC3, APOA1

Link: http://www.hmdb.ca/metabolites/HMDB44471
